Organism: Homo sapiens
Source: miEAA, MNDR precursor

microRNAs (482):
hsa-let-7a-1, hsa-let-7a-2, hsa-let-7a-3, hsa-let-7b, hsa-let-7c, hsa-let-7d, hsa-let-7e, hsa-let-7f-1, hsa-let-7f-2, hsa-let-7g, hsa-let-7i, hsa-mir-1-1, hsa-mir-1-2, hsa-mir-100, hsa-mir-101-1, hsa-mir-101-2, hsa-mir-103a-1, hsa-mir-103a-2, hsa-mir-103b-1, hsa-mir-103b-2, hsa-mir-105-1, hsa-mir-105-2, hsa-mir-106a, hsa-mir-106b, hsa-mir-10a,
hsa-mir-10b, hsa-mir-1179, hsa-mir-1180, hsa-mir-1181, hsa-mir-1183, hsa-mir-1202, hsa-mir-1207, hsa-mir-122, hsa-mir-1224, hsa-mir-1227, hsa-mir-1228, hsa-mir-1229, hsa-mir-1231, hsa-mir-1233-1, hsa-mir-1233-2, hsa-mir-1234, hsa-mir-1236, hsa-mir-124-1, hsa-mir-124-2, hsa-mir-124-3, hsa-mir-1245a, hsa-mir-1245b, hsa-mir-1246, hsa-mir-1247, hsa-mir-1249,
hsa-mir-1256, hsa-mir-1258, hsa-mir-125a, hsa-mir-125b-1, hsa-mir-125b-2, hsa-mir-126, hsa-mir-1260a, hsa-mir-1266, hsa-mir-127, hsa-mir-1271, hsa-mir-1273c, hsa-mir-1275, hsa-mir-128-1, hsa-mir-128-2, hsa-mir-1285-1, hsa-mir-1285-2, hsa-mir-1286, hsa-mir-1287, hsa-mir-129-1, hsa-mir-129-2, hsa-mir-1290, hsa-mir-1293, hsa-mir-1296, hsa-mir-1297, hsa-mir-1299,
hsa-mir-1301, hsa-mir-1302-1, hsa-mir-1302-2, hsa-mir-1302-3, hsa-mir-1302-4, hsa-mir-1302-5, hsa-mir-1302-6, hsa-mir-1302-7, hsa-mir-1302-8, hsa-mir-1303, hsa-mir-1305, hsa-mir-130a, hsa-mir-130b, hsa-mir-132, hsa-mir-1322, hsa-mir-1323, hsa-mir-133a-1, hsa-mir-133a-2, hsa-mir-134, hsa-mir-135a-1, hsa-mir-135a-2, hsa-mir-135b, hsa-mir-136, hsa-mir-138-1, hsa-mir-138-2,
hsa-mir-139, hsa-mir-140, hsa-mir-141, hsa-mir-142, hsa-mir-143, hsa-mir-144, hsa-mir-145, hsa-mir-1469, hsa-mir-146a, hsa-mir-146b, hsa-mir-1471, hsa-mir-148a, hsa-mir-148b, hsa-mir-149, hsa-mir-150, hsa-mir-151a, hsa-mir-151b, hsa-mir-152, hsa-mir-153-1, hsa-mir-153-2, hsa-mir-154, hsa-mir-155, hsa-mir-15a, hsa-mir-15b, hsa-mir-16-1,
hsa-mir-16-2, hsa-mir-17, hsa-mir-181a-1, hsa-mir-181a-2, hsa-mir-181b-1, hsa-mir-181b-2, hsa-mir-181c, hsa-mir-181d, hsa-mir-182, hsa-mir-1827, hsa-mir-183, hsa-mir-184, hsa-mir-185, hsa-mir-186, hsa-mir-187, hsa-mir-188, hsa-mir-18a, hsa-mir-18b, hsa-mir-1909, hsa-mir-190a, hsa-mir-191, hsa-mir-1915, hsa-mir-192, hsa-mir-193a, hsa-mir-193b,
hsa-mir-194-1, hsa-mir-194-2, hsa-mir-195, hsa-mir-196a-1, hsa-mir-196a-2, hsa-mir-196b, hsa-mir-197, hsa-mir-199a-1, hsa-mir-199a-2, hsa-mir-199b, hsa-mir-19a, hsa-mir-19b-1, hsa-mir-19b-2, hsa-mir-200a, hsa-mir-200b, hsa-mir-200c, hsa-mir-202, hsa-mir-204, hsa-mir-205, hsa-mir-208a, hsa-mir-208b, hsa-mir-20a, hsa-mir-20b, hsa-mir-21, hsa-mir-210,
hsa-mir-211, hsa-mir-2110, hsa-mir-212, hsa-mir-214, hsa-mir-215, hsa-mir-216a, hsa-mir-216b, hsa-mir-217, hsa-mir-218-1, hsa-mir-218-2, hsa-mir-22, hsa-mir-221, hsa-mir-222, hsa-mir-223, hsa-mir-224, hsa-mir-2355, hsa-mir-23a, hsa-mir-23b, hsa-mir-24-1, hsa-mir-24-2, hsa-mir-25, hsa-mir-26a-1, hsa-mir-26a-2, hsa-mir-26b, hsa-mir-27a,
hsa-mir-27b, hsa-mir-28, hsa-mir-2861, hsa-mir-296, hsa-mir-299, hsa-mir-29a, hsa-mir-29b-1, hsa-mir-29b-2, hsa-mir-29c, hsa-mir-300, hsa-mir-301a, hsa-mir-301b, hsa-mir-302a, hsa-mir-302b, hsa-mir-302c, hsa-mir-302d, hsa-mir-302e, hsa-mir-302f, hsa-mir-30a, hsa-mir-30b, hsa-mir-30c-1, hsa-mir-30c-2, hsa-mir-30d, hsa-mir-30e, hsa-mir-31,
hsa-mir-3130-1, hsa-mir-3130-2, hsa-mir-3148, hsa-mir-3151, hsa-mir-3179-1, hsa-mir-3179-2, hsa-mir-3179-3, hsa-mir-3186, hsa-mir-3196, hsa-mir-32, hsa-mir-320a, hsa-mir-320b-1, hsa-mir-320b-2, hsa-mir-320c-1, hsa-mir-320c-2, hsa-mir-320d-1, hsa-mir-320d-2, hsa-mir-320e, hsa-mir-323a, hsa-mir-323b, hsa-mir-324, hsa-mir-328, hsa-mir-329-1, hsa-mir-329-2, hsa-mir-330,
hsa-mir-331, hsa-mir-335, hsa-mir-337, hsa-mir-338, hsa-mir-339, hsa-mir-33a, hsa-mir-33b, hsa-mir-340, hsa-mir-342, hsa-mir-345, hsa-mir-34a, hsa-mir-34b, hsa-mir-34c, hsa-mir-361, hsa-mir-362, hsa-mir-363, hsa-mir-365a, hsa-mir-365b, hsa-mir-367, hsa-mir-369, hsa-mir-370, hsa-mir-371a, hsa-mir-372, hsa-mir-373, hsa-mir-374a,
hsa-mir-374b, hsa-mir-375, hsa-mir-376a-1, hsa-mir-376a-2, hsa-mir-376b, hsa-mir-376c, hsa-mir-377, hsa-mir-378a, hsa-mir-378b, hsa-mir-378c, hsa-mir-378d-1, hsa-mir-378d-2, hsa-mir-378e, hsa-mir-378f, hsa-mir-378g, hsa-mir-378h, hsa-mir-378i, hsa-mir-379, hsa-mir-381, hsa-mir-382, hsa-mir-383, hsa-mir-384, hsa-mir-3940, hsa-mir-409, hsa-mir-410,
hsa-mir-411, hsa-mir-423, hsa-mir-424, hsa-mir-425, hsa-mir-4257, hsa-mir-4306, hsa-mir-431, hsa-mir-432, hsa-mir-433, hsa-mir-449b, hsa-mir-449c, hsa-mir-450a-1, hsa-mir-450a-2, hsa-mir-450b, hsa-mir-451b, hsa-mir-452, hsa-mir-454, hsa-mir-455, hsa-mir-483, hsa-mir-485, hsa-mir-487a, hsa-mir-487b, hsa-mir-488, hsa-mir-489, hsa-mir-490,
hsa-mir-491, hsa-mir-493, hsa-mir-494, hsa-mir-495, hsa-mir-497, hsa-mir-499a, hsa-mir-499b, hsa-mir-500a, hsa-mir-500b, hsa-mir-501, hsa-mir-502, hsa-mir-503, hsa-mir-504, hsa-mir-505, hsa-mir-506, hsa-mir-508, hsa-mir-509-1, hsa-mir-509-2, hsa-mir-509-3, hsa-mir-510, hsa-mir-511, hsa-mir-512-1, hsa-mir-512-2, hsa-mir-513a-1, hsa-mir-513a-2,
hsa-mir-513b, hsa-mir-513c, hsa-mir-514a-1, hsa-mir-514a-2, hsa-mir-514a-3, hsa-mir-515-1, hsa-mir-515-2, hsa-mir-516a-1, hsa-mir-516a-2, hsa-mir-516b-1, hsa-mir-516b-2, hsa-mir-517a, hsa-mir-517c, hsa-mir-518a-1, hsa-mir-518a-2, hsa-mir-518c, hsa-mir-518e, hsa-mir-518f, hsa-mir-519a-1, hsa-mir-519a-2, hsa-mir-519b, hsa-mir-519c, hsa-mir-519d, hsa-mir-519e, hsa-mir-520a,
hsa-mir-520c, hsa-mir-520d, hsa-mir-520f, hsa-mir-520g, hsa-mir-521-1, hsa-mir-521-2, hsa-mir-522, hsa-mir-523, hsa-mir-524, hsa-mir-525, hsa-mir-526a-1, hsa-mir-526a-2, hsa-mir-526b, hsa-mir-527, hsa-mir-532, hsa-mir-539, hsa-mir-542, hsa-mir-544b, hsa-mir-545, hsa-mir-548a-1, hsa-mir-548a-2, hsa-mir-548a-3, hsa-mir-548b, hsa-mir-548c, hsa-mir-548d-1,
hsa-mir-548d-2, hsa-mir-550a-1, hsa-mir-550a-2, hsa-mir-550a-3, hsa-mir-550b-1, hsa-mir-550b-2, hsa-mir-552, hsa-mir-561, hsa-mir-567, hsa-mir-569, hsa-mir-570, hsa-mir-572, hsa-mir-574, hsa-mir-577, hsa-mir-582, hsa-mir-584, hsa-mir-589, hsa-mir-590, hsa-mir-593, hsa-mir-596, hsa-mir-598, hsa-mir-600, hsa-mir-601, hsa-mir-605, hsa-mir-610,
hsa-mir-611, hsa-mir-614, hsa-mir-615, hsa-mir-616, hsa-mir-619, hsa-mir-624, hsa-mir-625, hsa-mir-627, hsa-mir-628, hsa-mir-629, hsa-mir-633, hsa-mir-636, hsa-mir-641, hsa-mir-642a, hsa-mir-642b, hsa-mir-652, hsa-mir-654, hsa-mir-655, hsa-mir-659, hsa-mir-660, hsa-mir-661, hsa-mir-663b, hsa-mir-668, hsa-mir-671, hsa-mir-675,
hsa-mir-7-1, hsa-mir-7-2, hsa-mir-7-3, hsa-mir-708, hsa-mir-711, hsa-mir-718, hsa-mir-744, hsa-mir-758, hsa-mir-766, hsa-mir-767, hsa-mir-769, hsa-mir-873, hsa-mir-874, hsa-mir-885, hsa-mir-9-1, hsa-mir-9-2, hsa-mir-9-3, hsa-mir-92a-1, hsa-mir-92a-2, hsa-mir-92b, hsa-mir-93, hsa-mir-933, hsa-mir-941-1, hsa-mir-941-3, hsa-mir-941-4,
hsa-mir-942, hsa-mir-944, hsa-mir-95, hsa-mir-96, hsa-mir-98, hsa-mir-99a, hsa-mir-99b

microRNA set: Diabetes mellitus
